Organism: Gallus gallus
Source: Gene Ontology annotations
Aspect: biological process
Evidence codes: IEA electronic annotation

Genes annotated directly (1):
- LCT (lactase): involved in, IEA

GO term: quercetin catabolic process
The chemical reactions and pathways resulting in the breakdown of quercetin.
Identifier: GO:1901733
Synonyms: quercetin breakdown; quercetin catabolism; quercetin degradation
Parent terms: is a flavonoid catabolic process; is a flavone metabolic process
